# ZNF232 (zinc finger protein 232)

Organism: Homo sapiens
Source: ChEA3 tissue library, fibroblast
Content: genes co-expressed with the factor in samples of this tissue

Co-expressed genes (300):
POLR3K, PRKCZ, ZBP1, MTCO1P53, NUFIP1, PRG2, UPB1, MTHFR, L3MBTL4, EEF1DP3, RHBG, CD38, UROS, CLDN19, NEDD8-MDP1, APEX2, ZNF101, ZNF587B, PNISR, PSMB7, LAMC3, CTD-2528L19.3, HES2, MTND2P24, RP11-1109M24.13,
NAP1L6P, SLA2, RP4-796I17.5, AC113404.1, TOX3, RP11-820K3.3, KCNT1, HEATR4, BORCS7, CCNP, LAX1, SLC9A4, NPAP1P2, SYT17, GEMIN6, HNF4G, SLC25A41, ZNF577, FYB2, WDR59, LAG3, DNAAF10, RADIL, LILRA2, DOCK8-AS1,
EFCAB5, GALNT9, SLC37A3, POLR2M, C19orf25, RP11-574E24.3, APELA, MAGEA10, PCDH11Y, MRPL48, BIVM, NICN1, TBC1D20, AD000671.6, CCZ1B, COQ4, PLEKHG3, VAX1, DGCR8, B3GALT5, EIF1AD, ZNF575, TMEM116, ANG, RP11-209M4.1,
FBXO46, ZNF43, NDUFA2, RP11-542C16.2, ACSBG1, SUMO2, OR10V3P, SOD1, RFC2, C22orf39, MRPL13, SVOP, PSMA2, STX8, MIS18A, KCNAB3, OCLN, STEEP1, ADSL, TRDMT1, UBE2N, RUSC1, ATP5MF, PLEKHH1, PRKRA,
FAM162A, BTNL9, MRPL53, EXO5, RBX1, XTBD1, PEX16, LSM6, UNGP1, MALSU1, SEM1, DHFR2, AGPAT4, TXN2, UMPS, MAST1, ZNF644, DNAJC19, SETD9, CNGA1, RBIS, PHF12, CISD1, ATP5MC3, ACOT13,
UQCRB, BRCA1, MRPS21, ZNF704, XRN2, CWC15, SPMIP8, SERBP1P1, KLB, TAF12, MRPL50, GIMAP2, FHIP2A, GPR65, PCDHA9, HDDC3, ADGRF2P, NTPCR, GSDMA, ATP5MJ, HMGN3, ERICH3, TMA7, CHCHD1, TBX19,
RPA3, TMEM108, SET, CLNK, PFDN4, CISD2, CACYBP, APOBEC3A, RPP30, COX5B, NDUFB6, PTCD2, PCDH11X, NUDT5, SAP18, NME6, SELENOK, CASQ1, SNRPD3, MRPS10, AMN1, ARL3, HINT1, RP11-428G5.7, COA3,
SENP5, COXFA4, ZBTB3, OLA1P2, NDUFA6, RP11-255H23.2, SUMO1, LYRM4, ELAVL2, COX6C, KCTD19, DERL2, KBTBD3, CIAO2A, POLR2K, SNRPF, SNRNP25, CEP135, CD40, STAG3L4, KGD4, TXN, SUN3, MRPS14, TMC7,
PADI4, LRTM2, COX19, RP11-809N15.3, SELENOH, SS18L2, UQCC3, TAC4, TESC, COX17, SLC35G5, MRPL47, BTF3L4, MRPL42, COX20, FDFT1, ERG28, NDUFB4, ZNF257, TMEM223, DNAJC17, SDHAF2, RAMAC, NIBAN3, ATP5MG,
MRPL57, RAN, UQCR10, SKP1, UQCRQ, GEMIN7, HSPD1P6, FKBP3, TIMCC, SLC3A1, LSM3, PHB1, PSMD11, CRYGS, TIMM10, SNRPB2, H3-3A, SRSF3, AUNIP, COX7B, MC2R, RBM8A, EIF3M, STMP1, PDHA1,
EXOSC2, NMNAT1, SERF1A, ATF4P1, ATF4P2, CTD-2192J16.17, RP11-791G16.2, RPSAP36, FANCE, CPNE9, IQANK1, PLA2G4E, SRP14, ZNF738, ERVK3-1, PSMB2, DRG1, SENP8, PALM, MRPL35, BLOC1S1, ZNF850, MYO18A, RP11-707G14.8, C1D,
PAFAH1B2, RPL36AL, TIMM8B, SNRPG, TOMM22, NUDCD2, MRPS17, TMEM14A, RP11-58E21.1, MSRB2, MAP3K9, MED7, PTK6, MED11, SSX5, NBDY, EIF2S3, BCAM, ARHGAP42P4, RSU1P2, CMC1, RP11-220D10.1, PSENEN, FSAF1, CMSS1
